Disease: tuberous sclerosis 1
Species: Homo sapiens
Database: GenCC gene-disease validity submissions
Identifier: MONDO:0008612

Genes (1):
- TSC1 (TSC complex subunit 1): definitive (autosomal dominant, Ambry Genetics); strong (autosomal dominant, Genomics England PanelApp); strong (autosomal dominant, Labcorp Genetics (formerly Invitae)) PMID:191100 PMID:10227394; definitive (autosomal dominant, G2P) PMID:9242607 PMID:10053179
